# TG(22:1(13Z)/20:5(5Z,8Z,11Z,14Z,17Z)/20:3n6)

Organism: Homo sapiens
Source: Harmonizome dataset HMDB Metabolites of Enzymes
Set type: metabolite
Association: protein-metabolite associations by manual literature curation
Measurement: association by literature curation

Genes (34):
APOA1 APOA4 APOA5 APOB APOC3 APOE CD36 CEL CES1 CETP CPT1A CPT1B CPT2 DGAT1 DGAT2 LIPA LIPC LIPE LIPF LIPG LPL MGLL MOGAT1 MOGAT2 MOGAT3
MTTP P4HB PLB1 PNLIP PNLIPRP1 PNLIPRP2 PNPLA3 PNPLA4 SLC27A1

Link: http://www.hmdb.ca/metabolites/HMDB51855
